AQP7 (Homo sapiens): relations recorded in curated interaction databases

AQP7 interacts with ABHD16A (IntAct/BioGRID) [PMID 32296183]; ASPH (IntAct) [PMID 27832861]; CLCN7 (IntAct/BioGRID) [PMID 32296183]; COMT (IntAct/BioGRID) [PMID 32296183]; DDX39A (BioGRID) [PMID 32393512]; KRT2 (IntAct) [PMID 27832861]; KRT6B (IntAct) [PMID 27832861]; KRT9 (IntAct) [PMID 27832861]; MEP1B (IntAct) [PMID 27180358]; MFSD6 (IntAct/BioGRID) [PMID 32296183]; PLIN1 (IntAct) [PMID 27832861]; SHROOM3 (IntAct) [PMID 27832861]; SLC5A8 (IntAct) [PMID 25416956].